GO term: enzyme regulator activity
Species: Escherichia coli K-12
Database: Gene Ontology annotations
Description: A molecular function regulator that modulates a catalytic activity.
Identifier: GO:0030234
Synonyms: catalytic regulator activity; enzyme modulator
Parent terms: is a molecular function regulator activity
Child terms with annotated genes: enzyme inhibitor activity (21); enzyme activator activity (24); kinase regulator activity (3); ornithine decarboxylase regulator activity (1); nucleoside-triphosphatase regulator activity (4); peptidase regulator activity (3); DNA topoisomerase type II (double strand cut, ATP-hydrolyzing) regulator activity (2); acetolactate synthase regulator activity (2)
Aspect: molecular function
Evidence codes: IBA biological aspect of ancestor; IDA direct assay; IEA electronic annotation; IMP mutant phenotype

Genes annotated directly (7):
- PII-1: enables, IDA PMID:10074086; IDA PMID:11063581; IDA PMID:25557370; IDA PMID:2874557; 4 more
- PII-2: enables, IEA; IBA
- ptsH (phosphocarrier protein HPr): enables, IDA PMID:28634232
- lpoA (outer membrane lipoprotein - activator of MrcA activity): enables, IDA PMID:21183073; IBA; IEA
- galF (UTP:glucose-1-phosphate uridylyltransferase, low activity): enables, IEA
- lpoB (outer membrane lipoprotein - activator of MrcB activity): enables, IDA PMID:21183073; IBA; IEA
- ppsR (phosphoenolpyruvate synthetase regulatory protein): enables, IDA PMID:20044937

Further genes annotated to more specific terms (45):
- azuC (small regulatory membrane protein AzuC)
- cbpM (chaperone modulator CbpM)
- csdE (sulfur acceptor protein CsdE)
- damX (cell division protein DamX)
- dapF (diaminopimelate epimerase)
- dedD (cell division protein DedD)
- DnaX-gamma
- eco (serine protease inhibitor ecotin)
- fre (NAD(P)H-flavin reductase)
- gatA (galactitol-specific PTS enzyme IIA component)
- gatZ (putative tagatose-1,6-bisphosphate aldolase 2 chaperone)
- glrK (histidine kinase GlrK)
- grpE (nucleotide exchange factor GrpE)
- hyaD (putative hydrogenase 1 maturation protease HyaD)
- hybD (hydrogenase 2 maturation protease)
- hycI (hydrogenase 3 maturation protease)
- ilvH (acetolactate synthase/acetohydroxybutanoate synthase, regulatory subunit)
- ilvN (acetohydroxy acid synthase I subunit IlvN)
- iscX (accessory)
- ivy (periplasmic chaperone, inhibitor of vertebrate C-type lysozyme)
- kbaZ (putative tagatose-1,6-bisphosphate aldolase 1 chaperone)
- minC (Z-ring positioning protein MinC)
- minE (Z-ring positioning protein MinE)
- mliC (inhibitor of c-type lysozyme, putative lipoprotein)
- pliG (inhibitor of g-type lysozyme)
- pmrR (small regulatory membrane protein PmrR)
- ptsN (phosphotransferase system enzyme IIA(Ntr))
- rarA (replication-associated recombination protein A)
- rplD (50S ribosomal subunit protein L4)
- rpsT (30S ribosomal subunit protein S20)
- rraA (ribonuclease E inhibitor protein A)
- rraB (ribonuclease E inhibitor protein B)
- sbmC (DNA gyrase inhibitor)
- sgrT (PtsG glucose transporter inhibitor)
- ssb (ssDNA-binding protein)
- sufE (sulfur carrier protein SufE)
- trxA (thioredoxin 1)
- tsf (protein chain elongation factor EF-Ts)
- yacG (DNA gyrase inhibitor YacG)
- ybcL (periplasmic protein YbcL)
- ychF (redox-responsive ATPase YchF)
- yfhM (alpha2-macroglobulin)
- yihI (Der GTPase-activating protein YihI)
- yjfN (protease activator YjfN)
- ymdB (2'-O-acetyl-ADP-ribose deacetylase, regulator of RNase III activity)
